Factor: THAP11 (THAP domain containing 11) (part 3 of 5)
Species: Homo sapiens
Database: GTRD 20.06
Method: at least one ChIP-seq meta-cluster of the factor in the promoter, -1000 to +100 bp from the transcription start site

Bound genes, continued:
KLHL22, SSRP1, FBXL12, CABP1-DT, IFT172, FKRP, MT-ND4, ENSG00000282501, UBALD1, DCLRE1B, Z99572.1, FAH, SGTA, WDR45, EHD4, C17orf75, MSH3, CPNE1, PXDC1, DHDDS, BOD1, NEIL2, ACTRT3, RNASEH1-DT, AP001269.4,
ACACB, ZBTB20, UBL3, ENSG00000271741, SH3PXD2B, PLTP, CABLES1, POU2F1, MADCAM1, BCAP29, LOC100507250, RAPGEF1, EGLN2, SPON2, ANKRD1, ENSG00000261832, FASTKD1, MTFR1L, S100P, SAMM50, DNAJA3, PRKAR2B, NLRC4, DCAF16, ETV5,
TEFM, MIR4437, H2AZ2-DT, TSEN2, SLC25A17, EXOSC6, SCAMP1-AS1, PCYT2, INTS3, NAA15, MIR3649, KATNAL1, ERC2, MGAT2, NUP37, TYW1B, FAM50B, CDR2-DT, RPP38, CCDC22, DRG2, DDX21, ENSG00000226912, LRPPRC, FO704657.1,
ARHGEF28, DPH5, AC090360.1, CLPB, EPS15L1, CA5BP1, TACR1-AS1, TRAPPC1, ZNF91, DHX40, XPC, AL357033.3, LSP1P4, SRPK2, BICRA, ZFP1, PRDX2, IVNS1ABP, GANAB, CASP4, CDC20-DT, CLDN23, ORMDL2, TMEM45A, SCAI,
CEP85, APOL1, TBC1D13, KIF9, TBX3, AC123595.2, ERP44, NIPSNAP2, TADA2B, ZNF391, FBXW7, WHSC1L2P, ANKRD13A, ENSG00000226419, ENSG00000225446, ENSG00000273106, ASB16-AS1, ENSG00000255439, MT-ND3, FDX2, FOXP1, THUMPD1, PAM16, GPR107, CC2D1A,
FAHD2A, ENSG00000249572, ZNG1A, ACSL6, GLUD1P3, ENSG00000232202, NOM1, AC073508.3, ENSG00000226819, UGT2A3, LINC01829, UTS2B, PPP1R3C, CWC22, ARHGAP18, NBEA, CRYGS, SLC25A15, ARL1, SLC52A3, EVI5L, LOH12CR2, RPS8, HELZ2, ABCB10,
LINC02166, ZFAND4, ENSG00000206828, PDZD7, SLC38A12, APOL2, TOPBP1, EXOC7, H2AC12, ZNF281, HIVEP1, SEPTIN8, WDR43, TRAPPC8, ZSCAN25, SH2D2A, CDC73, SCP2, XRCC5, UBE2W, WDR27, NEK5, FBL, IK, IQUB,
CLUH, SDHAF2, MPI, ANP32E, BLOC1S6, SRRM5, AAMP, SRSF5, AK9, SNRNP48, DDX6, AL161669.1, RAB5A, CYB5R5, PI4KA, PGGT1B, MYO1A, TIMP4, RIC8A, MAP4K2, TNFRSF10A, COPA, CAMLG, LYPLAL1-DT, PHAX,
ZBTB40, PPIL4, IL23A, PFN2, BRMS1, ENSG00000280175, NDRG3, ENSG00000264488, UCK1, SV2A, MTRFR, ENSG00000215452, AC242426.3, ZNF44, RBM18, GDI2, ACBD5, GUSBP2, DNAI1, ZNF791, PIGH, SLC35B2, ATE1, COX7A2L, CWC27,
PYCR1, NME5, ZNF217, H3-3A, HERPUD2, MPC2, NIF3L1, PFN1, C1D, TMC4, PRR11, PNCK, LOC105372435, ENSG00000263884, DDX3Y, PDZD11, FAM241B, UBQLN1-AS1, AC012358.3, CENATAC, SMC3, TSPEAR-AS1, ZHX1, OBI1, SLC12A6,
PFDN6, ZNF484, NT5M, BLOC1S4, TRAIP, ERGIC2, LAMTOR1, ZDHHC17, ENSG00000279306, CENPW, GAR1, PDCD5, ASAH2B, DDX11L2, FAM133B, AL358790.1, NAPEPLD, BAG5, ZNF655, AC026202.2, ATP6V1F, MAPK8IP1, TMEM263-DT, RRN3, GPR162,
CYP51A1, ADD1, RHEB, YWHAB, TMEM266, ZNF195, TMEM256, TRAF2, UBE2F-SCLY, CFAP210, ADNP2, HSPA1B, A2ML1, ENSG00000246323, TBC1D5, PSMD8, ENSG00000217372, SLC39A13, NDUFB10, COMMD3-BMI1, AC064836.3, ORAI2, ERLIN2, WDR5B, MORC3,
PLD2, TSNAXIP1, PTGES2, CIAO2A, ZNF230-DT, BCL2L2-PABPN1, C5orf24, PNRC1, ENSG00000268790, SETD3, RANBP3-DT, TKFC, LOC124907890, ENSG00000254929, FBXO4, NUP50, TRAPPC4, SLX4, ZDHHC3, PIGM, TMED9, ENSG00000251675, ARFGAP1, ZNF830, ATP5PO,
GALNT2, SAMTOR, DICER1-AS1, METTL5, ENSG00000237879, AK1, MPIG6B, POLDIP2, NENF, EP400, PAFAH1B2, ALAD, KIAA0232, ENSG00000258017, EIF2S2, PHB2, BTG3, ARHGAP22, STXBP1, RAB17-DT, BATF2, SPAG4, RNU1-8P, MOSPD1, GAD1,
TM7SF2, DNER, INTS6-AS1, CRBN, SEPTIN7-DT, SNORD104, SLC19A2, GAS2L1, HDAC4-AS1, SLC35A4, TNKS, TMEM129, AKIP1, SLC25A37, BTBD1, TRIB3, FPGT-TNNI3K, SDHAF1, ZNF398, C1orf174, NLRP1, RAB40C, PLOD2, RPL17, DDX39A,
ENSG00000163156, NCSTN, RABEPK, RAP2A, RNF43, AC011468.5, CTNNBL1, ZNF428, UBE2QL1, DPCD, UBE2J2, WDR41, UBA1, MIR760, PRMT7, AC079305.3, CCDC47, RPL32, BBC3, TRIM67, COL19A1, DGKA, ANKRD37, DCUN1D3, EPHA1,
ENSG00000247735, ACBD4, PPM1G, JOSD1, FGFR4, ELMO1, EARS2, AC051619.8, ZNF775-AS1, ZNF652, ZCCHC7, CPSF4L, AC092807.3, DUS1L, NOMO2, PPP6R3, PPM1L, AP004609.3, TMEM102, ENSG00000262583, TRBV8-1, LRRC75B, SLCO4A1, ISL2, CIAO3,
AP2A1, GAPDH, FADS1, SACK1G, HNRNPA1, SNRPB2, AVIL, STRADA, TMEM18-DT, AL356310.1, KCP, LIMK1, ZNF682, AAAS, NUFIP2, AL590714.1, ATP10D, CYB5B, MIR4695, SKIL, ACSF2, SAP130, LDB1, LINC00957, CBX1,
ENSG00000279861, PET117, FAM222B, CAMK2N1, KLHDC3, DAPK2, MTND5P11, DARS1-AS1, TFIP11-DT, ZBTB43, ACTL6B, ELOVL6, ESPNL, LRR1, SIRAL2, ENSG00000259641, PSEN1, ENSG00000231154, MDM2, RPL9, HTR1A, ZNF564, ENSG00000277142, PITPNA, NAA20,
SLF1, SNORA26, PPP1R18, GLUD1P2, ANXA2, ETFRF1, FOXL1, ANO6, MCU, DIP2A, ITK, ENSG00000260430, TEN1, PHAF1, NCLN, TOB1, ENSG00000214900, PGAP6, ENSG00000260281, PTGES3P4, C8orf33, MAP7D1, MZT2B, LBX2-AS1, ADSS1,
EIF4G1, ENSG00000279329, RAB13, NKAPD1, NDUFA12, AKR1A1, PAGR1, COX18, ZC3H13, UQCRFS1-DT, RO60, LOC124900399, KNSTRN, FAM204A, FNDC3B, MYLIP, PCMT1, PLCB3, SLC35E2B, FBXO5, RN7SK, ZSCAN20, MIR6853, BCL2L12, POLR3GL,
RPL36P6, SMDT1, PDS5A, CEP192, GKAP1, CREBL2, PPP3CA-DT, SPAG16, ENSG00000280530, IQCE, MRPL12, MPHOSPH8, GPATCH8, DMXL2, MIR7155, CRADD, AC137630.3, RAB8A, FEZF1, ZNF740, RP2, ENSG00000265818, PIGZ, FLVCR2, HAX1,
TMTC4, KANTR, MAP3K4, PDZK1IP1, CRLF3, ESCO2, COPS4, THAP4, C16orf95, NPHP3, KRT10-AS1, RPL24, HACD3, SEPTIN7, CXXC5-AS1, FKBP4, RAD52, PDE4C, ARIH2, SMIM14, CMC1, U2AF1, AC093424.1, H2BC7, ARL3,
ENSG00000203761, PML, ATF6, CUTA, CDT1, SNORD35B, MBD3L1, LINC01569, LEPROT, ANKRD24, STRAP, TSC2, RAET1E-AS1, FNBP4, UBE2I, GEMIN7, RNU7-27P, SF3B5, CENPS-CORT, UBE2N, TMEM220-AS1, DHRS4, SEPTIN11, ENSG00000215464, SUCO,
ZNF70, MED8, DNTTIP2, ENSG00000259066, SLC30A10, PRELID1, HYCC2, DNAAF4-CCPG1, ENSG00000176124, GPR158, LOC122526780, MINK1, CEP250, RABL6, ZNF321P, RTTN, ENSG00000256073, RFPL2, ZNF461, SLC37A2, FCF1, ERGIC1, CHMP5, NDRG2, AFF4,
ZNF792, PGBD5, PRPF40A, BCL2L2, MTTP, RNU6-9, CPLX2, ENSG00000215878, USO1, IL11RA, FEM1B, CAND1, CYB5D2, MAFF, PTOV1-AS1, VPS53, ADGRG1, TMEM161B-DT, PLA2G4D, ENSG00000271576, SWI5, ENSG00000268061, RIDA, LOC124907725, CHMP7,
KMT5A, PUS7L, ENSG00000235084, CFAP418, TSHR, ENSG00000232874, EDRF1-DT, SCARA5, SCO2, STXBP5-AS1, ENSG00000274605, SLC16A3, ENSG00000260657, TANGO6, CES1, ENSG00000249673, AC242426.2, ENSG00000277922, AL137802.1, ENTPD5, PHB1, AC138932.2, AL118558.3, LCP2, GIT1,
STAU2, TINF2, LINC02987, AL353622.2, HSD17B7P2, SNAI3-AS1, NDE1, ENSG00000236008, ENSG00000213228, DOK1, NR4A3, ENSG00000276087, SIRAL1, TFDP1, RPLP0, SLC17A9, ENSG00000267676, Telomerase-vert, NEU1, CDKN3, METAP1D, AC138932.5, RCAN1, DIMT1, LMF2,
TEDC2, TRAPPC11, SDC2, RCHY1, RN7SKP92, WDR6, ENSG00000266933, USP5, NISCH, TAF2, EPHB6, RPL21P42, ENSG00000272205, LINC02356, IGFBP1, SMYD4, PSMD14-DT, VPS4A, CCDC86, GPR176-DT, LARP1B, ENSG00000205361, UBE2D1, CRYGC, ACSM1,
EEIG1, CRNKL1, ZNF701, BCKDHA, GLTC1, RBM34, TRIM4, COA7, AKAIN1, ING4, CSK, SLC38A6, SETMAR, ENSG00000004866, MAF1, ENSG00000168852, EPB41L4B, C6orf47, MIR2113HG, RNF111, BORCS8, SLC41A3-AS1, MRPL38, TNFRSF1A, RNF216,
LRRC1, EIF2AK1, EYA1, MCRIP2, ESF1, GART, PRR13, AP1G2, MRPL20-AS1, LRRC23, NSUN5, MRPL47, ADH6, AHCY, OSGIN1, APRT, PSME2P3, AC111182.1, ACBD3, RNA5SP19, ENSG00000260338, MIR3188, HERC4, SLC24A1, TNPO3,
SPRYD3, CAD, AC019197.1, ZNF765, RNU6-92P, OPLAH, BPHL, BRAT1, RAD21, PARP4, PSMB6, ENSG00000228903, AL049796.1, TSC1, OBSCN-AS1, AC100791.1, MAFK, ADCY10, DENND4A, MYO10, ENSG00000260000, ZBTB33, VPS26A, ARRDC4, CFAP54,
SNX30, TRNAU1AP, DBP, SUCLG1, STT3A-AS1, AC008750.5, CCND1, CDK19, AAGAB, PLK4, ASNS, KMO, AL117332.1, ENSG00000223508, ENSG00000226200, FOXA3, ENSG00000283549, ZNF552, NDUFS5, MTCO3P12, DUSP6, RPL7L1, CDKN1A, MNT, LINC02739,
ENSG00000197099, ZNF709, LOC105274304, FARP2, TMEM242, CES2, ADAM10, ZNF772, CORO7-PAM16, VASH2, MIR17HG, CARD10, PLPP3, NDUFS1, AGO2, ENSG00000186854, PDPK1, GSK3A, ENSG00000204685, LMNA, LOC101928565, AC004233.3, WASL-DT, CTCF, LOC124904634,
GLE1, NDC80, CFAP36, IKZF3, ENSG00000224043, MBIP, NAA35, MSL3, RPTOR, LINC01426, ZNF667-AS1, RGS20, MT2A, HS3ST3B1, BISPR, CXXC1, ENSG00000250061, NDRG1, ZEB1, COX10, PDSS1, ENSG00000234494, AUTS2, NDUFB8, AC092143.2,
ZNF594-DT, AP000350.5, ACOX1, CAB39, ERCC3, ENSG00000255121, TEX10, USP21, RPL38, UQCR11, PRKCSH, APPL2, TUBGCP2, NUCB1-AS1, RAB17, ENSG00000258256, C11orf68, RN7SL525P, CTB-30L5.1, THOC7, ENSG00000258474, DNAJC14, HLF, SMURF2, ZNF790,
GOLPH3L, PRKAB1, RPL7A, COX16, ENSA, NCOR1, BCDIN3D-AS1, Z82214.1, TRMT6, C1QL1, FBXO31, ITPKC, LINC00479, ZSWIM3, AL020996.1, FITM2, ACD, AC006116.9, AP4B1, PLCD3, RNF40, MSMO1, ENSG00000255234, QARS1, ETAA1,
ZNF329, PLA2G4E-AS1, PDXDC1, MRPS27, ABHD2, RPS6KL1, CIAO2B, USP43, TAX1BP3, TYW1, BRF2, AGA, NPDC1, DDX59-AS1, TOLLIP, RPL36AL, SCYL1, TSC22D3, LAX1, TBL3, KRTAP3-1, AP3M2, MIR549A, NAE1, AMMECR1L,
COXFA4, ENSG00000267986, ENSG00000261439, ZC3H12A, ACCS, ANKMY1, NR2C2AP, ALG8, HTR7, BTNL12P, FAM86EP, SMARCAD1-DT, LZIC, SOD1, ANAPC4, SLC10A7, ZNF714, MROCKI, ZFAT, PTPMT1, ENSG00000276678, ZNF286A, GPAM, TRMT61B, CXorf58,
TTC21A, ENSG00000111850, TNFRSF10D, EIF4EBP3, ATG12, EEF1AKMT3, AC104662.2, MGAT5B, ENSG00000178882, FAM13A, ELOC, MIR210, LRRC27, CHURC1-FNTB, AC023509.3, EIF3A, EDEM2, NME2, SNHG11, ENSG00000267750, ZNF561-AS1, IQGAP2, MRPL58, NRDE2, GOLGA8A,
TFG, ZBTB25, PDP1, CKAP2, UBE2M, ZNF143-AS1, ENSG00000260565, MTBP, AGPAT5, CFAP52, MTPAP, ZZEF1, KAT5, F11, PDHA1, RWDD3, LARS1, NLRP14, DDX41, CLCN7, SCN3B, AKAP13, RPS29, PABIR2, ENSG00000198948,
GATD1, AL158151.3, TTC14-DT, FTL, MEX3A, CAP1P2, AHSG, PARN, SNHG25, FOXP4, FKBP9, SVIL-AS1, DAP3, COA4, AC126763.1, IGLV9-49, EIF2AK3, LOC102723971, NACA4P, FBXL19-AS1, ACAD11, RAB4B, PPP4C, AC022509.4, WSB2,
ENSG00000282996, LINC02029, NBPF15, MREG, CYC1, RRP36, SYS1, ELAVL1, RRP1, PLAAT5, ZNF114, ZNF200, PRDM10, FRG1BP, TMX2, KHDC4, UHMK1, SLC5A6, CFL1, PSMC4, FLOT1, SPRTN, CEP152, IFI27L1, MRPL28,
IPO5, CPED1, AL732314.6, THSD4, TRIM16L, LIG3, MTIF3, NPIPB2, C2orf72, TCOF1, ENSG00000242797, IGHVII-26-2, PNPLA6, SEC14L5, LOC100996660, EIF4EBP2, TMED5, EIF3J-DT, CTDSPL2, SCRIB, BABAM2, RPL22L1, SNORA3A, PPIL3, WNK3,
SP5, DXO, CPS1, MFSD12, DDOST, YDJC, CYSRT1, AL137802.2, COMMD6, SMC4, ATP6V0A1, GOSR1, SSTR5-AS1, BAIAP2L1, ATP7B, PPME1, BCAS4, ENSG00000236514, OSGEPL1-AS1, CENPL, DGKG, ENSG00000174840, ENSG00000188280, MUC12-AS1, HNRNPD,
IFT70B, COX6C, TMEM14C, SHROOM1, CREM, NUDCD1, USP44, OTULIN-DT, ERCC8, RAD51, NIPAL1, DCUN1D2, SCARB1, NDUFS8, SLC25A53, ENSG00000228327, ENSG00000267280, ENSG00000272710, LIN37, KLHL24, PLCG1, GPBP1, ENSG00000267751, BEND6, SUMO2,
TRABD, RNA5SP477, ARMC7, ITGB1BP1, MHENCR, ENSG00000258653, ASAP2, FUBP1, ENSG00000274760, MIR300, ENSG00000251298, SKI, RNU7-1, RRM2B, RPS2, ZNF121, MCRS1, RPA3, HSD17B11, BORCS5, MIR3928, NGFR, FOXRED1, FERMT1, TRA2A,
BTBD16, TMEM14B-DT, ATF7, HYCC1, KPNB1-DT, TMED7-TICAM2, FLVCR1, SETD4, TMC6, AC020659.2, Z93241.1, NPM3, SLIRP, CCNE2, PITX3, PUM1, UBE2S, PRH1, RAD23A, TSNAX, PEX13, SNHG33, LOC105372705, SUPT4H1, PRMT5,
ADHFE1, RAP1B, GAR1-DT, AGPS-DT, NMD3, MTM1, ENSG00000273257, ANKRD13D, SLC9A1, TMEM11, SFXN2, ENSG00000279613, FUCA1, GPR146, ZNRF1, ZNF512B, HMGXB4, NFAT5, KPTN, MILIP, ZNF8-DT, MCM5, AC009570.1, C5orf58, ENSG00000281162,
DAG1, MIR191, RASGRP2, YPEL3-DT, POLR3H, LONRF1, ENSG00000283515, PPP2R1A, ZNF619, ATOSB, PDF, MIR7-3HG, ENSG00000248050, ZNF341, KIAA1191, Y_RNA, SLC37A3, APBB2, LSM12, ZNF37A, MARCHF5, DEPDC1, AP003419.2, TM7SF3, CNOT7,
ZNF875, DECR1, VTRNA1-1, RN7SKP175, NT5DC1, ENSG00000220804, SDCBP2, ARL5B, ONECUT2, ENSG00000261645, ENSG00000246334, ENSG00000233008, PTCD2, LYAR, ANKRD16, CSNK1G2, SEC62, TGDS, IL12A, ENSG00000269145, AC005332.1, RAE1, KDM5C, PITHD1, CHCHD1,
CFAP410, DNAAF11, UBE2E1, SPSB3, TLL2, SPG11, SMARCA2, RNASE4, DHRS11, AMZ2, SETX, IARS1, POLR1B, MIR4519, ENSG00000279584, ENSG00000260526, LINC01132, GBA2, SLC35F6, PRORP, RANBP10, ERBB3, SNHG17, C2CD5, SEMA3F,
EXOG, CYP8B1, AMFR, CEBPG, CHILL1, SMIM12, PROSER2, SSR4, ENSG00000249661, ABCA11P, RRS1-DT, IDH3G, SLC33A1, ZCCHC2, SEC16A, POM121C, TTC31, FAM120C, PPP1R10, ING1, RAB29, RPL4P6, AC002310.2, MATN1, ENSG00000260803,
RUFY3, STT3A, ADO, CNBD2, CALM2, ENSG00000256159, RNF20, NEAT1, PCK2, SYCP3, ENSG00000224311, PKP4, LINC00467, HADHB, ERICH1, DHRS7B, TTI1, DDX27, MYNN, PHYKPL, LENG8, TTC6, PIAS2, SETD1A, PDGFRB,
C12orf76, ZNF76, LINC00937, ENSG00000236200, MCMBP, SMAP1, ZNF529, MIR5707, KDM4A, AC135050.5, SARAF, CSGALNACT2, WTIP, LRIG3-DT, RPS6KA1, ARHGEF1, DENND4C, MAPKAPK3, SESN2, KAZALD1-DT, SCAND3, DENND2B, PHPT1, SH3GLB1, FRMD6,
ASF1A, KLC1, SNAI1, GORAB-AS1, ENSG00000234535, ATF1, SYT8, TNRC6B, ENSG00000263063, APOB, HCFC1R1, AL353747.2, DDX50, Z98752.4, ENSG00000268643, NOC3L, P2RX4, FITM1, ZNF226, EOLA1, ADAT2, QTMAN, TMEM185B, GPR155, ANAPC1,
ENSG00000254553, RNU6-8, NR1D2, AC012615.1, GABARAPL3, NBEAL1, SOS1, UBXN4, DNAJC25, UMPS, AGO3, AL645608.1, SNX8, ZNF181, DHRS4L2, MYH10, EMC2, CDK5RAP3, OSGEP, KIAA2013, RNU6-728P, LINC01012, STEEP1, TMSB4XP4, OLA1,
GLRX3, BCKDK, ITGA2, ENSG00000273299, MRPL18, SRGAP2, CDC42SE1, CYP19A1, ENSG00000279753, MITD1, FAN1, LYRM7, ACADSB, CHPT1, ELF2, FBXL14, TEX261, ZMYND19, ENSG00000234233, ITM2C, EXOC2, ZNF890P, AC079907.1, EEPD1, ZWINT,
PITRM1, CLHC1, PRKCZ, MTG1, CCDC122, BICRA-AS2, KLLN, MTHFD1L, YAE1-DT, CBFB, SNORD60, TIRAP, SPRING1, MOCS3, HEATR1, PSCA, REV3L, ENSG00000228616, CBLN2, HSPA13, TPT1, LDHD, CBX3, CNTNAP5-DT, TXNDC5,
AC010976.1, ZKSCAN4, FBXO42, GTF3C1, SART3, CPSF3, ARK2N, EGLN3, CEP57, DIS3, KCTD15, UACA, ZFP64, TGM2, TCEA2, HLA-DMA, ZNF426-DT, ENSG00000242073, WDR35, ENSG00000260411, YLPM1, MIIP, PIP4K2B, LENG8-AS1, GRK4,
PPIH, USP1, SAP30L-AS1, IER3, GNAZ, HCG20, LINC03064, TRAV41, QPCTL, TMEM79, PABIR1, PCNP, USP46-DT, CRHR1, TELO2, SMARCAL1, DZANK1, SARS1, AUNIP, ING3, ZNF623, NBPF19, TRIM26, RING1, TP73,
FASTKD3, PPP1R15A, ENSG00000273154, LYST, GTF2I, ENSG00000250417, RBM7, LMAN2L, ENSG00000186184, CLN6, ZNF527, DNAJC27, ATG2A, MCM2, SMG7-AS1, GNL1, CMTR1, ARHGEF12, CKMT2-AS1, WSB1, GPKOW, XPA, AC005785.1, ZNF318, CAMK2D,
MORN4, DCAF15, DOC2A, SLC9D1, RAB8B, KIF23-AS1, RNA5SP146, RNF215, SHKBP1, PCYOX1, NME1, NUDC, SLC9A5, NHERF2, CYSTM1, SLX4IP, TRIP12, GYG1, ADGRE3, ABCA4, EEFSEC, PLGRKT, LYSMD3, LINC01635, HBS1L,
STXBP2, DUSP28, RAB39B, COQ4, NCR3LG1, ENSG00000259060, PSMG3-AS1, GCHFR, JMJD1C, AC007991.3, ZNF106, FGD4, MIATNB, ZNF579, SUGP2, ERAP1, PDIA3, AC134349.1, ENSG00000186448, SEZ6L, RNU6-7, ENSG00000279601, GPN3, MBD2, PNPLA8,
ALG13, ATP6V0D1, ICE2, MAGEH1, SPHK1, HOMEZ, STX17, GHRLOS, HSBP1, CAB39L, SARS2, ERGIC3, TRAF7, HMGN3, RNF19B, BLCAP, METTL25, AKIRIN1, ZNF892, MKNK2, BMP2K-DT, ENSG00000270299, UGP2, TSLIG1, PDCD6IP,
PFKFB3-AS1, CPT1A, DNAJB6, TOE1, ZNF594, GABARAPL2, C6orf89, USP3, ENHO, CAPN1-AS1, ZNF586, AGBL2, HNRNPDL, BX284668.6, ANLN, GOLGB1, AL023881.1, LRRC59, ZFYVE27, TRIM41, KIZ, LINC00494, NTNG1, ANAPC16, CDC37L1,
AD000671.3, HIKESHI, DCAF6, ZNF354C, ENSG00000271119, MKKS, EFNA3, POMP, NSMCE1-DT, HSP90AB1, RPSA, AC015912.3, GTPBP2, HIP1, TMEM51-AS2, MICAL3, ZSCAN2, TMEM272, U8, LINC01134, LOC124900339, CCDC162P, ENSG00000230530, FRG1CP, RPL9P12,
RPS3A, SMIM10L1, FAM110A, ENSG00000272282, ACTB, MT-TV, ZC3HC1, ZNF692, SDHC, SAP18, LINC01962, ITPA, FZR1, GTF3A, ITGB5, SNX10-AS1, CD47, SOX2-OT, YTHDF3, BACC1, TUBGCP4, ENSG00000223546, ENSG00000254854, RPL23, MIR4727,
JSRP1, RNF113A, RUFY1, ENSG00000148362, RRAS2, ENSG00000235944, PALB2, CTDP1, ST7-OT4, ZNF628, ANKRD54, AC068205.2, ENSG00000230216, TREX2, MTRR, TBCEL, LAMA2, FOSB, TUBE1, DNAJC30, MYO1B, BIN3, ITGB1-DT, FAM47E, SYNJ2BP,
HMGB2, RAN, AC005005.4, RUVBL2, TCAF1, SACM1L, ENSG00000280160, SHPRH, MIR145, PTPN12, ENSG00000225979, ARHGEF16, ZGRF1, MIR1302-3, ATP6V0B, SINHCAF, TIMM8A, SUFU, XRCC4, ZNF688, NUP98, ANKRD42-DT, ZNF606-AS1, CABIN1, EIF2B5,
RPL26L1, MTMR2, RASAL2, RSRP1, MMEL1-AS1, ZNF451, WARS1, ZNF385A, OAZ3, ENSG00000267699, OGDHL, CIRSR, ENSG00000249898, ENSG00000260806, CHSY1, RRAGC, HYAL2, FIG4, FUT8, MIR3124, LOC105376944, TRIM39, ARAF, ENSG00000278922, LOC124902453,
RAB11FIP2, UBE2F, KRT8, STYXL1, RPL37A, KLHL7, WDR54, FOXO4, PIP5K1C, ATP6AP1-DT, SNRPA1-DT, CSNK1D, SMG1P1, ENSG00000260778, SAMD3, RSBN1L, PPIL2, ZNF652-AS1, AC096920.1, ENSG00000228393, GNG7, EPHA10, SNX2, HOOK1, ZCCHC8,
BET1L, TRMT112, PAWR, SNUPN, VMA22, SLC5A2, ENSG00000259409, SPIN2B, MINDY3, FBXL18, MARCHF6-DT, ENSG00000273049, ENSG00000270316, RFNG, FAM186A, SEMA3C, ENSG00000272195, MTF2, OGFOD1, ASB1, RNA5SP237, ENSG00000245330, TF, ENSG00000277072, TMEM117,
COG2, HNRNPLL, GAPVD1, RFC4, SKP1, SLC37A4, PET100, CWC15, TFCP2, LINC01970, ENSG00000273345, CELF1, DNM1, BEST1, AL512625.2, ITPRIPL2, STAM2, EIF2S3, LINC00921, ENSG00000236307, TBC1D19, TMPOP2, SOX9-AS1, ZFYVE28, PTPN23-DT,
NOP10, LOC105370947, MGRN1, SLC39A10, GPSM2, NDUFAF7, ZNF610, HNRNPA0, ATP5F1D, H4C16, AZI2, CSMD3, ENSG00000256028, CTSZ, SLC17A6, CCDC69, POP4, AFP, ENSG00000253669, PLAG1, ADISSP, GPC1, PPARD, DHX8, YTHDF1,
MIPEPP3, ENSG00000261431, PLAGL2, KPNA5, CD247, DHDH, POC5, SNX13, COX14, PRPSAP1, PCDHB2, POLR1F, IKZF2, OCRL, DHRS13, FBXW5, ZCCHC17, CCDC77, DIAPH1-AS1, B3GAT3, ZAR1L, NUP43, ZNF600, HMGB1, MTND6P4,
UQCRB, ZFPM2, TRAV40, AC120498.9, ENSG00000229922, MRPS33, SMURF1, CHCHD3, PALS1, AC009509.2, ASF1B, RNF121, PHF12, MAN1A2, DDX56, PCYT1A, PELO-AS1, DDIAS, ZCCHC14, STX2, AL513165.1, CHD1, ZNG1F, NBPF25P, AIG1,
VPS33A, ITPK1, ZFAND1, TPM3, ARCN1, S100PBP, VXN, ENSG00000278400, CREBRF, ENSG00000141858, EAF1, AP3S2, CLN5, UHRF1, CALR3, ENSG00000250244, WNT2B, BBOX1, RBBP4, CAPN7, ENSG00000248161, AP3D1, YTHDF2, COMMD4, AC026191.1,
SNHG12, RALA, THOC1, FANCA, METTL22, CNKSR3, HERC3, AL590787.1, RNF216P1, GMEB1, HNRNPUL1, TM9SF1, SLC9A6, VIRMA-DT, EPHX1, VBP1, FUT5, TRAPPC6B, KRTAP5-AS1, DLX2-DT, SENP5, FAM111A-DT, FANCB, TSNAX-DT, ENSG00000238287,
NDUFV1-DT, CABP1, LOC101929609, KAT2B, ENSG00000278077, DYNC1LI2, NDUFA13, SREK1, PACSIN2, SMARCC1, MBD5, GIGYF2, PXMP2, ZNF324B, ENSG00000268266, SLC25A12, ENSG00000259687, LINC02321, TSHZ2, IPO13, POFUT1, PIGS, YWHAZ, WDR75, TSSK3,
RNASEH2A, ARHGAP40, GZF1, ENSG00000272645, STUM, FGD6, CAPN5, ACAD9, MGST3, LYSET, WDR33, SLC41A2, VWA5B2, ZBTB34, KMT2D, MYL6B, CDCA4, PURA, SF3B3, CDK16, NGEF, KCNQ2, DOLPP1, TPH2, ARL4D,
MPG, RAB3D, KRT7-AS, ZNF45, SMOC1, ENSG00000253549, SLC6A15, SLC28A2-AS1, RAPGEF6, ENSG00000225640, PMVK, C5orf22, XKR9, EME1, SSH2, SEPTIN9, TLN2, ERO1B, KIF3C, ENSG00000267059, RAMP1, MAPK7, NOP53, CNOT10, PTPN4,
ATP2A2, CREB3, VPS13D, CYB561D2, MAGED1, ELL, SAP30L, RNU5E-4P, YAF2, C5orf63, EMX1, ENSG00000262304, PRDM4, SLC4A7, SAMD11, SF3B1, MOAP1, LAMTOR2, ACER2, ENSG00000279491, DDX5, NHLRC1, EXOC8, ANKHD1, HEBP2,
ARHGAP24, ARAP3, GRIN1, ENSG00000245958, ADRA1A, ICAM3, OFD1, DYNLRB2, CYP7A1, LOC124903031, HSPA8, PWP2, ZNF837, MIF, PLA2G15, ZDHHC4, LEPR, DPM1, MIR4479, C20orf96, ENSG00000273571, STX10, TAF10, DEMA1, DDX18,
UBA6-DT, MRPL14, MRPL33, ZDHHC24, AC245140.2, SIPA1L1, CDV3, GDI1, AHNAK, SMC6, ITGAV, SEPTIN1, YME1L1, ENSG00000228782, ENSG00000217801, FHAD1, GNB1-DT, KCNQ1OT1, AKR1C4, ST7-AS1, ARID4A, JADE3, MARCHF3, PRMT9, MASTL,
LMF1, TMEM41A, TRIM50, ALG1, ENSG00000268870, ZNF341-AS1, AC004839.2, RBM12B, SUN1, TCIM, FMR1-AS1, UNKL, AC116036.2, AC053503.5, ZNF337, RBL2, PPP2R2D, ENSG00000283023, ZNF835, HSD3B7, NSRP1, RMC1, PIWIL2, RNF24, PLSCR3,
ZNF786, EIF4A1, CITED2, NFATC4, ALDH1A2, AP3S1, ING5, LINC03009, DDX59, CLBA1, EIF1, MT-ND2, SLC66A2, MTMR4, BLZF1, CCT5, PRPF3, LOC105373418, FKTN, FKBP1A, ATF7IP, RAG2, AP001160.3, LOC124900380, TEAD4,
MAP2K5, BAZ2B, C19orf44, AL353708.1, CCNL1, NUDT9, AC025766.1, SNRPG, LIG1, EIF2AK4, APOBEC3B, PLOD1, EXOSC2, ZDHHC12, SIN3B, CDC25A, ELN, ITGA10, ANAPC11, TSC22D4, NUCKS1, ZNF283, QSER1, SDF2L1, CLPX,
HSP90AA1, TUT7, USP39, SNAPC2, CAPN15, EIF1AY, SP6, ENSG00000279068, C1orf105, L3MBTL1, ZNF764, NEK7, USP31, SCAMP4, MATCAP2, AFF4-DT, ARL2-SNX15, TSPAN3, GPD1, LHFPL5, TBC1D17, BTRC, ENSG00000227398, ZNF24, RBM15B,
PDE4DIPP6, KRTAP5-7, ETFA, RAPGEF3, NXF1, RASAL2-AS1, TP53INP1, AC008734.2, GUK1, UBR3, LOC105373496, ENSG00000255254, MMD, STX5-DT, SLC30A6-DT, CEBPB, ENSG00000269533, KDM7A, MAPK6, LOC101929408, PSMB3, ZSCAN12, AC004803.1, AARS1, ATXN1,
ALPK1, SDCCAG8, KCTD3, TRIM23, CCDC14, RNPC3, FMC1-LUC7L2, ENSG00000273654, LRRC37B, EEF1AKMT2, WAC, SSU72-AS1, ENSG00000251026, UBTF, TP53BP1, NOAZFP, NDUFB3, AC048341.2, PRKD3-DT, ENSG00000246250, AIP, ZNF233, SNRNP200, THAP2, ERCC5,
ANP32B, TRIM74, KLHL8, MBD4, GPHN, KCNN3, TOGARAM1, RIF1, PCDHGB4, ANKLE2, AC134312.6, AC027644.3, AC103724.3, UTP11, ACO2, ENSG00000256950, TEPSIN, DDX11, CPOX, SENP2, RELA, ENSG00000253257, DYRK4, MORN5, GBF1,
PSMB7, DMKN, ENSG00000257767, TFAM, CUEDC2, MMACHC, SURF2, ENSG00000271284, CA2, XTBD1, ENSG00000254893, RNA5SP60, GALK2, APLF, ALCAM, DENND1B, ENSG00000205464, ARID1B, KAZALD1, METTL6, MSH5-SAPCD1, RCBTB1, MINPP1, TMEM132A, PCGF1,
LINC00229, ENSG00000223478, LINC00910, SPATA7, FOXA2, SNTB2, UGT2B7, CPEB2, ANKRD2, MED28, MYO7A, USP7, CASP3, C4BPB, YAP1, PRPF40B, VHL, PSME3, PTAR1, SMPD3, ZPR1, HNRNPM, APOA1, STAT1, RAB19,
SDHB, NDUFV2-AS1, ERBB2, NPM1, SPACA9, ZKSCAN8, KATNAL2, ENSG00000227038, A2M-AS1, RREB1, HMGCS1, RPL3, RNF213-AS1, ENSG00000273217, FAAP20, AL645608.8, TECPR1, PGAM1, DYNLL2-DT, AARS2, MBTD1, HACL2, CDC42BPG, EPS8L3, CEP170B,
RAB33B-AS1, ATP1B3, ABI1, TOMM22, FAM32A, ABCB9, VPS37B, TMEM121, TIMM10B, MTDH, UIMC1, CCDC110, MDK, CRKL, EMC1-AS1, EFHC1, MAD2L2, ENDOV, GPER1, RHBDD1, RCOR3, BAALC, PTPN18, ENSG00000259053, GOLM2,
VAMP5, ATPAF2, LCN15, MIX23, RNVU1-24, ELF1, SQLE-DT, DNAJA2-DT, MOSPD3, NRBF2, SERPINA7, ACKR2, RLIM, SCAND3-AS1, CNBP, P3H1, ENSG00000255507, ENSG00000270024, DUSP9, BPNT1, CCT2, AL139424.1, AL391069.3, EPRS1, PARG,
ENSG00000279212, PCGF2, ENSG00000262772, MRPL37, LOC124906194, LARGE1-AS1, INO80B-WBP1, SLC1A4, PI4KB, ZFP28-DT, ACTL6A, SYT3, TMEM14A, PGAP1, PIAS4, ANXA11, ENSG00000260123, M6PR, ENSG00000259910, RPS14, TAPT1-AS1, TIMMDC1, COPS7A, PPEF1, RPL6,
ENSG00000280607, LARP4, DGUOK, SNHG21, LINC01549, NDUFA7, ZBTB41, CFAP276, RGP1, ENSG00000215158, SLC2A9, EML4, ENSG00000214106, NFKBIL1, PAQR4, RPS16, TCTN1, ENSG00000264668, NRAV, POLQ, LIG4, ETS2, MLLT3, RASGRF1, NCAPG,
ENSG00000273674, IFT70A, XRN2, SHLD3, KIAA1217, AL158152.2, AC005828.4, TPM4, SMG6, LINC01003, HSPBP1, ZNF503, PRKAR2A-AS1, CEBPA, ITIH1, DRAP1, ZNF773, HSPB1, PCSK6, CAPN1, MRPS15, DYNC2I1, ENSG00000279174, ABITRAM, RNF123,
CIMAP3, CYP2D6, RNF144B, ARPC5L, WASH3P, DHRS4L1, ZIK1, STIM2, FBXO24, COA1, NDUFC2, UBE2Q2P1, ETFB, PPP1R12B, TJAP1, SEC23A, WFS1, DAD1, WDR11-DT, NAT14, TTC27, C6orf52, KTI12, UVRAG, UBAP2,
CNTD1, SNORD15A, RPS6KB1, UTP20, ENSG00000277108, MARK3, ENSG00000259363, LOC100130612, AC010319.3, RBM17, VPS51, PRR5-ARHGAP8, CACNG7, ENSG00000159216, MIR4453HG, IQCB1, SNORA17B, AC245014.3, ATP5PB, ZNF568, BMP1, FKBP15, TMTC3, STRIP1, UBP1,
LINC01409, LINC01600, PRKACA, ASCC1, UTP3, CDK6-AS1, POLD4, KDSR, LINC00471, NDST2, VWC2L, ENSG00000267022, EXOSC4, ARMC2, DFFB, MLST8, SLC25A38, PIAS1, IMP3, GLUL, RXFP4, CALB2, RXRB, ENSG00000240992, ENSG00000283208
